# Synovitis

Organism: Homo sapiens
Source: Enrichr library Jensen DISEASES
Set type: genes associated with a disease
Resource: http://diseases.jensenlab.org/

Genes (27):
- CD40LG (CD40 ligand)
- COMP (cartilage oligomeric matrix protein)
- TNFRSF1B (TNF receptor superfamily member 1B)
- CD163 (CD163 molecule)
- CCL8 (C-C motif chemokine ligand 8)
- PHB2 (prohibitin 2)
- BCKDHA (branched chain keto acid dehydrogenase E1 subunit alpha)
- MEFV (MEFV innate immunity regulator, pyrin)
- ACAN (aggrecan)
- CD68 (CD68 molecule)
- TNFSF11 (TNF superfamily member 11)
- CXCL8 (C-X-C motif chemokine ligand 8)
- IL6 (interleukin 6)
- TNF (tumor necrosis factor)
- PSTPIP2 (proline-serine-threonine phosphatase interacting protein 2)
- IL1B (interleukin 1 beta)
- IL15 (interleukin 15)
- MMP3 (matrix metallopeptidase 3)
- CD4 (CD4 molecule)
- CD8A (CD8 subunit alpha)
- SAAL1 (serum amyloid A like 1)
- MMP1 (matrix metallopeptidase 1)
- ADAMTS5 (ADAM metallopeptidase with thrombospondin type 1 motif 5)
- PRTN3 (proteinase 3)
- CRP (C-reactive protein)
- MRAP (melanocortin 2 receptor accessory protein)
- MMP13 (matrix metallopeptidase 13)
